Organism: Homo sapiens
Source: Harmonizome dataset CTD Gene-Disease Associations
Set type: disease
Association: gene-disease associations by manual literature curation
Measurement: association by literature curation

Genes (30):
POMC, SOD1, CAT, IFNG, IL1B, IL4, CXCL8, IL6, TNF, BDNF, TP53, HMOX1, IGF2, CYP1A1, GSTM3, APP, SOD2, CASP3, MT2A, IGF1, CALCA, MAPK3, NGF, MAPK1, NOS3,
FOS, GJA1, GSR, VIM, CFB

Gene set: Cerebral Palsy
A brain disease that is caused by damage to the motor control centers of the developing brain during pregnancy, during childbirth or after birth, which affects muscle movement and balance. (Human Disease Ontology, DOID_1969)
Link: http://ctdbase.org/detail.go?type=disease&acc=MESH:D002547
